circadian regulation of translation
Arabidopsis thaliana, Gene Ontology annotations

Any process that modulates the frequency, rate or extent of mRNA translation with a regularity of approximately 24 hours.

Identifier: GO:0097167
Synonyms: regulation of mRNA translation in response to circadian clock
Parent terms: is a regulation of translation; is a circadian rhythm
Aspect: biological process
Evidence codes: IMP mutant phenotype

Genes annotated directly (1):
- AT5G63440 (hypothetical protein (DUF167)): acts upstream of or within, IMP PMID:30352855
